# Activated microglial cell, Brain, Glioblastoma

Organism: Homo sapiens
Source: CellMarker 2.0
Tissue: Brain
Condition: Glioblastoma

Marker genes (1):
- MHCII: experiment (PMID 32764562)

Papers: Immune phenotyping of diverse syngeneic murine brain tumors identifies immunologically distinct types. Nature communications 2020 (PMID 32764562)
